MP_ABSENT_CARPAL_BONE
Mus musculus, MSigDB 2026.2.Mm, Mammalian Phenotype Ontology

absence of any or all of the nine nodular bones of the joint between the forelimb bones and the front paws/hands, consisting of the scapholunar, triangular, greater multiangular, lesser multiangular, capitate, hamate, centrale and the sesamoids

Exact source: MP:0000555

Members (5):
Hoxd13 Sall1 Sall4 Tbx3 Trp63
